Gene list: GRM8
Species: Homo sapiens
Database: Harmonizome dataset Pathway Commons Protein-Protein Interactions
Description: glutamate receptor, metabotropic 8. L-glutamate is the major excitatory neurotransmitter in the central nervous system and activates both ionotropic and metabotropic glutamate receptors. Glutamatergic neurotransmission is involved in most aspects of normal brain function and can be perturbed in many neuropathologic conditions. The metabotropic glutamate receptors are a family of G protein-coupled receptors, that have been divided into 3 groups on the basis of sequence homology, putative signal transduction mechanisms, and pharmacologic properties. Group I includes GRM1 and GRM5 and these receptors have been shown to activate phospholipase C. Group II includes GRM2 and GRM3 while Group III includes GRM4, GRM6, GRM7 and GRM8. Group II and III receptors are linked to the inhibition of the cyclic AMP cascade but differ in their agonist selectivities. Alternatively spliced transcript variants encoding different isoforms have been described for this gene. [provided by RefSeq, Jul 2008] (NCBI Entrez Gene Database, 2918)
Link: http://www.ncbi.nlm.nih.gov/gene/2918
Set type: interacting protein
Association: protein-protein associations from low-throughput or high-throughput protein-protein interaction data
Measurement: association by data aggregation

Genes (11):
FLNA, GPRASP1, GRK1, GRK2, GRK3, GRK4, GRK5, GRK6, GRK7, PIAS1, PIAS2
